medium-chain fatty acyl-CoA hydrolase activity
Mus musculus, Gene Ontology annotations

Catalysis of the reaction: a medium-chain fatty acyl-CoA + H2O = a medium-chain fatty acid + CoA + H+. A medium-chain fatty acid has an aliphatic tail containing 6 to 12 carbons.

Identifier: GO:0052815
Parent terms: is a fatty acyl-CoA hydrolase activity
Aspect: molecular function
Evidence codes: IEA electronic annotation; ISO sequence orthology; ISS sequence or structural similarity

Genes annotated directly (2):
- Acot8 (acyl-CoA thioesterase 8): enables, ISS; IEA; ISO
- Baat (bile acid-Coenzyme A: amino acid N-acyltransferase): enables, IEA; ISO

Genes annotated directly: enables, IEA (13):
Mblac2, Acot1, Olah, Acot11, Acaa2, Acot9, Acot13, Them4, Acot5, Acot7, Acot3, Acot12, Acot2
